Organism: Homo sapiens
Source: Harmonizome dataset GO Molecular Function Annotations 2023
Set type: molecular function
Association: gene-molecular function associations from curated gene annotations
Measurement: association by literature curation

Genes (17):
- FZD1 (frizzled class receptor 1)
- FZD10 (frizzled class receptor 10)
- FZD2 (frizzled class receptor 2)
- FZD3 (frizzled class receptor 3)
- FZD4 (frizzled class receptor 4)
- FZD5 (frizzled class receptor 5)
- FZD6 (frizzled class receptor 6)
- FZD7 (frizzled class receptor 7)
- FZD8 (frizzled class receptor 8)
- FZD9 (frizzled class receptor 9)
- LRP5 (LDL receptor related protein 5)
- LRP6 (LDL receptor related protein 6)
- NID1 (nidogen 1)
- PKD1 (polycystin 1, transient receptor potential channel interacting)
- ROR1 (ROR family WNT receptor 1)
- RYK (receptor like tyrosine kinase)
- TSPAN12 (tetraspanin 12)

Gene list: Wnt receptor activity
Combining with a Wnt protein and transmitting the signal across the plasma membrane to initiate a change in cell activity. (Gene Ontology, GO_0042813)
Link: http://amigo.geneontology.org/amigo/term/GO:0042813
